Transcription factor: ZNF394 (zinc finger protein 394)
Species: Homo sapiens
Database: ChEA3 tissue library, adipose
Content: genes co-expressed with the factor in samples of this tissue

Co-expressed genes (300):
RRP8, CYP20A1, ZNF587B, OXNAD1, MTPAP, AVL9, ZNF407, ALMS1, ZNF124, ZNF264, KDM5A, APLF, ZNF543, ATAD2B, ZNF586, TET1, ZNF595, MCPH1, UBE3D, CEP350, TOR1AIP2, ZNF460, ERCC6L2, CPLANE1, ZNF141,
MCM9, ZNF236, ZSCAN25, PCDHGA8, PRDM5, APELA, USF3, ZNF782, PPM1D, SLC60A2, BTBD18, ZNF484, MGA, TSEN2, MAP3K13, BDP1, ZNF708, IRGQ, RAD51B, BIRC6, KIAA0825, PCDHGB8P, ZNF808, RANBP17, DIP2B,
BRWD1, OTULIN, FBXL20, SPG11, POFUT3, ZNF451, DHX8, RP11-9J18.1, INVS, GALK2, CCDC7, RP11-216N14.7, DDHD1, QTRT2, RP11-274B21.1, ARSG, TMPPE, MED13, RAPGEF6, TRAF6, CCDC90B, PCBD2, ZNF442, TTC21B, AGO3,
TOGARAM1, CCDC169, PDE12, VPS13B, SCLT1, SDCCAG8, BRAF, EML6, MBD5, RP11-176H8.1, ZNF814, SMAD2, LONP2, ZNF81, ZNF562, SRFBP1, ZNF91, NPAT, CLASP1, CCNT1, ZNF292, NFX1, PLCG2, PHF3, RP11-484L7.2,
TPH2, EXOSC6, MDM4, DMXL1, ZNF800, RP1-76C18.1, MEGF11, CLASP2, HELZ, ZBTB3, TMEM33, KIAA0586, SHPRH, MDN1, ADAM32, SETX, RP11-536C10.3, DPH6, COA1, PLEKHA5, KMT2C, EFCAB6, AFG2A, PXYLP1, SRD5A1,
ASH1L, TULP4, ZFYVE26, SMG1P3, XPNPEP3, SLC22A25, CTD-2554C21.2, LIG3, MAGI2, ARL17B, BAZ2B, ZNF544, CNKSR3, GPATCH2L, SLFN12L, RLIMP1, MLH3, RP11-174O3.3, VPS13D, CCDC30, EFCAB12, C12orf60, TCAF2, XRCC2, RNF168,
NRDE2, CTCFL, ZNF805, PCM1, NF1, ZNF791, NBEAL1, ZCCHC7, DPY19L2P2, RP11-10O17.1, ICE1, AC092881.1, RELL1, ZBED6, CHP2, MTAP, CSPP1, MPV17L, JMJD1C, EYS, HTN1, ANKRD36B, SMG1P5, DRC8, CFAP69,
CLEC16A, FCRL5, TIGD1, INO80D, ZNF674, WDFY3, ELF2, RP11-646I6.3, ZNF714, CHD9, YAF2, SPATA31G1, GSTO2, HERC1, MYCBP2, RLIM, MTO1, HMBOX1, ZNF623, CFAP251, PATE4, RDH16, RIMBP3C, FBXL2, KCNV1,
KMT2A, RAB3IP, DNM1P47, ASB3, PNRC1, SMU1, TBC1D32, ALG11, DENND2C, NRSN1, GIGYF2, VTI1A, ZNF347, TUT4, MED9, ACSM2A, TMEM236, SBNO1, ZNF549, DLEU1, CFL1P1, DNAJC16, MRPS5, RALGAPA1, GLB1L3,
USP45, CTC-479C5.12, CAPS2, ERVW-1, RP11-453N18.1, SFXN5, MTRFR, ZNF790, G6PC1, SIMC1, BEST1, CSMD3, ZNF772, GADL1, BCAS3, ZNF644, ZNF429, ABCA1, ZNF675, TYW5, PUS7L, FBXO34, RBM15, AC010240.2, ZNF585B,
RP11-386I23.1, DIP2C-AS1, CYB5R5, EPC1, RP11-288K12.1, KLHL11, CNOT4, CCDC144A, ZNF555, RIF1, VPS13C, ZNF552, ANAPC1, ZNF200, LPP, ANKRD20A19P, REL, CYP3A5, ZNF250, HUS1, ADNP2, RANBP2, CHD6, STK3, NOPCHAP1,
TCF20, RALGAPA1P1, TRMT9B, AKAP9, AKR1B15, RP11-203I2.2, ATM, MAPKAPK5, ACSBG1, UBE4A, ZNF737, EPPIN, PTCD1, RP11-124L9.2, TEX9, SHISA9, LDHAL6CP, PRXL2C, ESR2, GAB1, ZNF493, ZNF587, PCDHGA6, AP002962.1, THADA
